Organism: Homo sapiens
Source: GenCC gene-disease validity submissions

Genes (1):
- EPB42 (erythrocyte membrane protein band 4.2): strong (autosomal recessive, Labcorp Genetics (formerly Invitae)) PMID:7803799 PMID:7819064; strong (autosomal recessive, PanelApp Australia) PMID:1558976 PMID:7772513

Disease: hereditary spherocytosis type 5
Identifier: MONDO:0012985
